Organism: Homo sapiens
Source: GeneSigDB
Tissue: Lung
Study organism: Human
Platform: Custom cDNA Array
Source paper: PMID 14722241, Table1b1

Genes (45):
PUM3, KCNV1, UBE2L6, PIGF, FER, PBX2, PAK1, CRY2, CDC27, TBXA2R, ACO1, PRPS2, IL6, YBX2, IL10RB, CDK6, HSPB1, NPPA, HABP4, DTL, DNAJB11, EIF4E, BRAP, MARCKSL1, GRM7,
SPTLC1, TFF1, PDCD2, CTNNA1, GSTP1, TOB1, KATNA1, RGL2, ENTPD5, BTRC, SERPINB1, STXBP3, MLH1, CSPP1, HSPA1A, ST13, LRRC49, TACC2, COX7B, ATOX1

Signature: Lung_Chen04_52genes
Table 1. Curcumin-regulated genes; Curcumin-Induced Genes
